Transcription factor: ZNF606 (zinc finger protein 606)
Species: Homo sapiens
Database: ChEA3 tissue library, fibroblast
Content: genes co-expressed with the factor in samples of this tissue

Co-expressed genes (300):
TIMM8BP1, CTC-457E21.4, OR1E1, HMGB3P22, RP11-463C8.5, CCDC144A, VSTM5, AL354828.2, RP3-363L9.1, TRBVA, AC090625.1, ZNF736P1Y, ZBTB37, ZNF225, CTB-159G17.3, LRIG2, CEACAM22P, RASL10B, RPL7L1P11, RPS6KL1, CTC-281F24.3, AGO3, LRMDA, MYLK3, OCLN,
ZNF429, AL691477.1, DUOX1, AL645728.1, AC005086.2, MIMS3P, IKZF3, TMEM105, SLC27A5, SULT2A1, RP11-744K17.8, PAXBP1, AC017104.4, RP3-508D13.1, INGX, GNRHR2, KCNB1, ZNF292, IGHVII-30-43, AC069542.1, DYDC1, AL353898.1, PCDHA9, RP11-169L17.3, RP11-153M7.3,
SACK1F, NLRP12, TSLIG3C, ZNF772, AC093826.1, AC090154.1, TBC1D27P, AC131263.1, BNIP3P28, BRWD1, KLB, ITGA2B, NECTIN4-AS1, SRGAP3, AC007347.1, SLC14A2, AC004824.1, AC004824.2, ZNF280D, MAST1, ZNF702P, RP11-305E17.4, EFHC1, ZNF562, CACNB4,
GNG4, FAM221A, PGM5P2, RP11-307A17.2, SPATA31G1, N4BP2L2, ZNF708, HTN1, VAV1, ZNF519, SENP7, METTL2B, CTNNA2, C4BPB, CLEC4M, CTD-2073O6.1, GPATCH2L, RSPH10B2, RASSF6, RPS6KA5, RSPH10B, SH2D3A, IYD, DIRAS2, OR7E94P,
CA10, NIBAN3, SPN, CCDC30, PDCD6IPP2, NCMAP, RP11-44D5.1, OPRD1, SEMA6B, DDHD1, ZNF430, MYO1F, CH17-60O17.11, IGHVII-44-2D, PCDHA4, RP11-536C10.3, ACOT11, RENBP, AP006285.1, AP006285.2, BICDL1, AC008759.1, SPATA6L, GPR155, ZNF396,
INTU, MPHOSPH9, AC156455.2, GYG2P1, AC004953.1, STMND1, BTC, ZNF432, HMGB3P32, IGHVII-23-1, CFAP69, CTCFL, AC073333.1, MEFV, STAP2, TNFSF14, PGGT1BP2, LPAR6, RP11-531F16.3, AL353662.1, RAB39B, ZFP14, PRR19, ZNF383, TLCD3B,
ZNF529, ZNF157, ATCAY, C2orf81, ZNF283, SIDT1, TASL, CCDC66, ANXA13, CHGB, ATP1A4, AK7, SLFN12L, CTB-134H23.3, ZNF713, MTCO1P24, MDM4, EYS, PRRG4, SERPINA10, CLEC3A, RP3-499B10.3, POU2AF1, HAMP, AC004813.1,
RPL12P44, RP11-430C7.2, RP5-1000K24.2, MBD5, ZNF843, HNRNPA1P69, CNTNAP3B, RP11-63A23.2, PCDH11X, ZNF675, NYAP2, YAF2, RBPJP7, CCDC122, RP4-701O16.5, FER1L5, LY9, ZNF738, CFAP97D1, L3MBTL1, TAF8, MPV17L, KIR3DX1, KLRD1, AGMAT,
CCDC186, C19orf18, ZNF674, ADGRD2, ANKRD36, ADAM32, UNC80, EPS15P1, CTB-159G17.4, ATP6V0A2, BPIFB1, RP11-231P20.2, CYP1A2, ZNF253, ZNF169, CCDC125, SEC14L4, AL365202.1, WDR73, CTD-2028E8.1, ANKRD45, RSBN1L, SP4, RP11-579D7.8, EPB41L4A,
DNM1P48, L2HGDH, ZNF471, ZNF844, MAB21L3, TMPRSS2, HELB, AL596220.1, ZBTB3, ZNF793, LRCH3, FSIP2, TMEM52B, SOX7, NAIP, CCDC150, C5AR1, DPYSL5, A2ML1, ZNF506, SHPRH, LPAL2, ANKRD44, MLXIPL, RNFT2,
FAM9C, ARHGAP28, PLEKHH1, ADGRG2, CD22, SGSM1, XKR9, NOPCHAP1, AC073657.1, IRGQ, C15orf40, TPH2, ZNF37BP, SMPD3, PDE6A, FCRL2, EYA3, TMEM145, ATP10B, CFAP107, HAPSTR1, RP11-624J6.2, RP11-270M14.1, SYTL1, CCDC142,
ZNF850, RP11-14I17.1, ARHGAP15, PAEP, ODAPH, DGKB, PIWIL1, BNIP3P37, CRYBB2P1, ARHGAP8, TSSC2, CATSPERB, CABP4, ZNF766, RASGRP3, TMC2, YWHAQP5, AC110926.4, CCDC200, FPR2, HSPE1P10, DNAAF1, VSIG1, REXO1L1P, TTYH1
